genital system
Xenopus tropicalis, Alliance of Genome Resources curated wild-type expression

Anatomical system that has as its parts the organs concerned with reproduction.

Identifier: XAO:0000142
Parent terms: is a anatomical system; part of urogenital system

Genes expressed here (7):
- gpat2 (glycerol-3-phosphate acyltransferase 2, mitochondrial): (NF stage 40, RNA in situ) PMID:22564474
- hamp2 (hepcidin antimicrobial peptide 2): (adult frog stage, RNA in situ) PMID:18817857
- nanos1 (nanos homolog 1): (NF stage 29 and 30, RNA in situ) PMID:14745962; (NF stage 26, RNA in situ) PMID:14745962
- nrxn1 (neurexin 1): (NF stage 66, RNA in situ) PMID:16323076; (unfertilized egg stage, RNA in situ) PMID:16323076
- nrxn2 (neurexin 2): (unfertilized egg stage, RNA in situ) PMID:16323076; (NF stage 66, RNA in situ) PMID:16323076
- olfr520 (olfactory receptor 520): (NF stage 66, RNA in situ) PMID:22509266
- sox9 (SRY-box 9): (juvenile frog stage, RNA in situ) PMID:18816826; (adult frog stage, RNA in situ) PMID:18816826
